Organism: Homo sapiens
Source: miEAA, miRTarBase mature

microRNAs (22):
- hsa-miR-139-3p
- hsa-miR-6837-3p
- hsa-miR-23a-3p
- hsa-miR-412-3p
- hsa-miR-2276-5p
- hsa-miR-4531
- hsa-miR-3143
- hsa-miR-620
- hsa-miR-130a-5p
- hsa-miR-1270
- hsa-miR-543
- hsa-miR-642a-5p
- hsa-miR-4711-3p
- hsa-miR-23b-3p
- hsa-miR-7850-5p
- hsa-miR-493-5p
- hsa-miR-6740-3p
- hsa-miR-6892-3p
- hsa-miR-23c
- hsa-miR-1914-5p
- hsa-miR-302c-5p
- hsa-miR-6754-3p

microRNA set: ZNF550
